Organism: Homo sapiens
Source: KEA3, PhosphoSitePlus 2021 library
Content: substrates from PhosphoSitePlus

Substrates (2):
- CLIP1 (CAP-Gly domain containing linker protein 1)
- EGFR (epidermal growth factor receptor)

Kinase: PKN3 (protein kinase N3)
